Specific Granule Deficiency 2
Homo sapiens, Rat Genome Database disease ontology annotations

Identifier: DOID:9006809
Synonyms: SGD2; SMARCD2-RELATED CONDITION
Parent terms: is a Specific Granule Deficiency
Evidence codes: IAGP association of genotype and phenotype

Genes annotated directly (1):
- SMARCD2 (SWI/SNF related BAF chromatin remodeling complex subunit D2): IAGP from ClinVar; IAGP from OMIM; IAGP from ClinVar PMID:17576681; 2 more
